# MSX1

Organism: Homo sapiens
Source: miEAA, NPInter mature

microRNAs (55):
hsa-miR-101-3p hsa-miR-1208 hsa-miR-1272 hsa-miR-1276 hsa-miR-1284 hsa-miR-1297 hsa-miR-1304-5p hsa-miR-1305 hsa-miR-139-3p hsa-miR-142-3p hsa-miR-144-3p hsa-miR-153-3p hsa-miR-16-1-3p hsa-miR-188-3p hsa-miR-205-3p hsa-miR-2053 hsa-miR-2054 hsa-miR-224-3p hsa-miR-26a-2-3p hsa-miR-26b-3p hsa-miR-3121-3p hsa-miR-3143 hsa-miR-3163 hsa-miR-323a-3p hsa-miR-329-3p
hsa-miR-340-3p hsa-miR-362-3p hsa-miR-369-3p hsa-miR-374a-3p hsa-miR-374b-3p hsa-miR-376c-3p hsa-miR-377-3p hsa-miR-410-3p hsa-miR-4282 hsa-miR-4297 hsa-miR-4311 hsa-miR-4328 hsa-miR-449b-3p hsa-miR-452-3p hsa-miR-466 hsa-miR-513a-3p hsa-miR-522-3p hsa-miR-556-3p hsa-miR-561-3p hsa-miR-580-3p hsa-miR-582-3p hsa-miR-583 hsa-miR-590-3p hsa-miR-603 hsa-miR-607
hsa-miR-633 hsa-miR-656-3p hsa-miR-6866-3p hsa-miR-802 hsa-miR-889-3p
